microRNA set: TMEM185B
Species: Homo sapiens
Database: miEAA, NPInter mature

microRNAs (36):
- hsa-miR-101-3p
- hsa-miR-1298-5p
- hsa-miR-132-3p
- hsa-miR-141-3p
- hsa-miR-144-3p
- hsa-miR-185-3p
- hsa-miR-194-5p
- hsa-miR-199a-3p
- hsa-miR-199b-3p
- hsa-miR-200a-3p
- hsa-miR-2115-3p
- hsa-miR-212-3p
- hsa-miR-22-3p
- hsa-miR-23a-3p
- hsa-miR-23b-3p
- hsa-miR-302c-3p
- hsa-miR-3074-3p
- hsa-miR-3115
- hsa-miR-3129-5p
- hsa-miR-3145-3p
- hsa-miR-3148
- hsa-miR-361-3p
- hsa-miR-374a-3p
- hsa-miR-383-5p
- hsa-miR-412-3p
- hsa-miR-4272
- hsa-miR-4306
- hsa-miR-454-3p
- hsa-miR-496
- hsa-miR-545-3p
- hsa-miR-548c-3p
- hsa-miR-548u
- hsa-miR-586
- hsa-miR-873-5p
- hsa-miR-885-3p
- hsa-miR-936
